# inositol hexakisphosphate 6-kinase activity

Organism: Rattus norvegicus
Source: Gene Ontology annotations
Aspect: molecular function
Evidence codes: IEA electronic annotation; ISO sequence orthology

Catalysis of the reaction: ATP + 1D-myo-inositol hexakisphosphate = ADP + 6-diphospho-1D-myo-inositol (1,2,3,4,5)pentakisphosphate.

Genes annotated directly (1):
- Ip6k3 (inositol hexakisphosphate kinase 3): enables, IEA; ISO

Identifier: GO:0000831
Parent terms: is a inositol hexakisphosphate kinase activity
